# MBD1 (methyl-CpG binding domain protein 1)

Organism: Homo sapiens
Source: ChEA3 tissue library, osteoblast
Content: genes co-expressed with the factor in samples of this tissue

Co-expressed genes (300):
INPPL1, CAMTA2, FHIP2B, MBD6, TMEM175, CLK2, ZNF783, AHDC1, FHIP1B, SPPL2B, SLC12A4, USP20, GLI4, ZNF767P, SYVN1, ZNF692, PHLDB1, NCKAP5L, DVL3, ADCY6, ZMIZ2, DGKQ, LENG8, ZNF862, PPIL2,
CCNL2, ABCC10, RP4-583P15.15, PLXNA3, GABBR1, TRAPPC14, MATCAP1, STX16, IL18BP, KLC1, POFUT2, TNK2, CRAMP1, MAPK8IP3, MSL1, ATP13A1, AGAP6, KMT2B, INTS3, AKAP17A, PIGG, TM9SF4, ASB16, TESK1, ENTPD4,
MOGS, PKD1, LZTR1, NXF1, TAOK2, NRBP2, DMWD, PIP5K1C, FAM156A, ZNF251, TRPM4, TEN1-CDK3, DUSP8P5, ZNF276, CLDN15, PKD1P6, GNB3, GBA2, NEURL4, GTPBP2, MLXIP, ZNF512B, ARHGEF17, TBC1D20, TMEM184B,
SMARCD3, FBRS, ACIN1, AC138969.4, NPIPA1, MINK1, CEP170B, KIFC2, RHBDL1, TNRC6A, SLC39A13, RP11-793H13.10, DCAF5, RBM5, ZNF384, ADAMTS13, CDC42SE1, DMPK, PLXNB2, SUGP2, NCSTN, MMP25, SHC1, ATXN2L, APBB3,
VPS9D1, EME2, LPAR2, EP400P1, MUM1, FLYWCH1, ZNF337, S100A1, LHX4, RP11-384K6.6, LCAT, TEPSIN, GCNA, CDC42BPB, SLC26A10P, INHA, STK36, NPDC1, AGAP5, CSRNP2, SIN3B, TUBGCP6, RP11-274B21.3, TBC1D3L, MAU2,
ACAP3, ULK1, NDST2, LRP10, BAZ2A, CATSPERH, MZF1, NSUN5P1, FAM193B, ZGLP1, PAFAH2, POGZ, ZNF211, FAM219B, TECPR1, TAF1C, NPIPB5, IDUA, GPR173, CALML6, PILRB, HCN3, KHDC4, LIME1, FAM234A,
ZNF182, SEC16A, C19orf44, BTBD19, ZDHHC8, IZUMO4, KDM2A, ERBB2, STRIP1, D2HGDH, DOCK6, LEMD2, AHSA2P, RNF207, CHPF2, PABPC1L, UBE2G2, TRIM46, RTN4, DCBLD1, CCDC120, WIZ, TOM1L2, OGT, CRIPAK,
N4BP1, HDAC7, YJEFN3, TUBG2, RP11-419C5.2, OSBPL7, VAMP1, RHBDF1, KHNYN, RP4-800G7.2, SRRM2, MAN2C1, GOLGA8B, WWC3, IFFO1, SFSWAP, ADCY10P1, SLC9A1, ACAD11, KCTD13, CC2D1A, PIAS3, FAM222B, NISCH, ASIC3,
CSAD, SNORC, SLC38A10, TBC1D3B, PHF8, QRICH2, PHKA2, ZNF550, CBARP, AC234582.1, SLC29A3, ATN1, SH2B1, PLPP5, PLAGL1, ASAP1, CHPF, PXDC1, CACNB1, DTX3, TTC31, SETD1B, VPS26B, HERC2P2, SEC31B,
GGA3, ZNF514, TMEM63A, ATF6B, AP1G2, ZBTB40, RBM6, EZH1, CTC-281F24.5, AJM1, RNF215, CNOT12, KLHL17, ANGEL1, RP5-966M1.6, SYN1, MAST2, SDF4, LDLRAD2, TRAF1, MICALL2, MST1P2, SNRNP70, EIF4G3, FKBP10,
GOLGA2, AGAP4, PLXNB3, VPS39, RUSC2, LRFN3, LTB4R2, RP13-104F24.1, LTBP3, SLC12A9, DXO, POMT1, RP4-669L17.8, CCDC78, ABCB8, KMT2D, TMEM259, ZBTB48, TTC17, SPG7, TTLL3, MAN2A2, SUPT7L, CYB561D1, KIAA0319L,
ARFGAP1, PHF12, BMP1, FADS3, LZTS2, RP13-104F24.3, GORASP1, ACP2, CELSR3, PITPNM2, HOOK2, ARSA, SGSH, SUN1, LMNTD2, PPP2R5B, LUC7L, ZNF248, DENND4B, DCAF8, PLEKHG2, PAQR6, GIGYF1, RP11-274B21.4, ZDHHC11
